Organism: Mus musculus
Source: MSigDB 2026.2.Mm, GO biological process

Members (294):
Ace, Ace2, Ace3, Acp4, Actmap, Adam10, Adam17, Adam19, Adam9, Adamts2, Adamts3, Afg3l1, Afg3l2, Angptl8, Anpep, Anxa2, Aph1a, Aph1b, Aph1c, Apoh, Asprv1, Astl, Atg4a, Atg4b, Atg4c,
Atg4d, Atp23, Atp6ap2, Bace1, Bace2, Bag2, BC051665, Bmp1, Btrc, C1ra, C1rb, C1rl, C1s1, C1s2, C2cd3, Capn1, Capn2, Car10, Casp1, Casp12, Casp2, Casp3, Casp4, Casp6, Casp7,
Casp8, Casp9, Ccbe1, Cdh1, Cfd, Cfi, Chac1, Chst8, Clec3b, Cln3, Cma1, Cntn2, Comp, Corin, Cpa3, Cpb2, Cpd, Cpe, Cplane2, Cpm, Cpn1, Cpz, Cstl1, Ctla2a, Ctnnd1,
Cts3, Cts8, Ctse, Ctsg, Ctsh, Ctsj, Ctsl, Ctsm, Ctss, Ctsz, Cuzd1, Cwh43, Ddi2, Dhcr24, Dhh, Disp1, Dync2h1, Ece1, Ece2, Ecel1, Eef1ece2, Eno1, Enpep, Ero1b, F10,
F11, F12, F2, F3, F5, F7, F9, Fam111a, Fga, Fgb, Fgg, Fkrp, Fmr1, Furin, Fuz, Fxn, Gas1, Ggt1, Glg1, Gli3, Gsk3b, Gsn, Gzmk, H2bc1, Hgfac,
Hid1, Hjv, Hp, Hpn, Hpse, Hsp90b1, Ift172, Ift52, Ift88, Ihh, Il1r2, Inpp5b, Ins2, Kel, Klk1, Klk13, Klk1b1, Klk1b11, Klk1b16, Klk1b21, Klk1b22, Klk1b24, Klk1b26, Klk1b27, Klk1b3,
Klk1b4, Klk1b5, Klk1b8, Klk1b9, Klkb1, Ldlrad3, Lgmn, Lonp2, Lrrk2, Lvrn, Mafb, Masp1, Masp2, Mbl2, Mbtps1, Mdm2, Meltf, Mep1a, Metap2, Mme, Mmel1, Mmp14, Mmp16, Myc, Myh9,
Myrf, Myrfl, Naglu, Ncstn, Nkd2, Nlrc4, Notch4, Ogt, Oma1, P2rx7, P4hb, Parl, Parp1, Pcsk1, Pcsk1n, Pcsk2, Pcsk4, Pcsk5, Pcsk6, Pcsk7, Pcsk9, Pgk1, Phex, Pidd1, Pik3c3,
Pisd, Plat, Plau, Plaur, Plg, Plgrkt, Pmpca, Pmpcb, Ppp1r15a, Prcp, Prep, Prkaca, Prkacb, Prss12, Prss22, Prss27, Prss37, Prss3b, Prss41, Prss47, Prss50, Prss52, Prss55, Prss8, Psen1,
Psen2, Psenen, Ptch1, Pthlh, Rce1, Ren1, Rfx4, Rhbdd1, Rnf139, Rnpep, Rps6ka2, S100a10, Scg5, Sde2, Sec11a, Sec11c, Serpine1, Serpine2, Serpinf2, Shh, Slc30a5, Slc30a8, Slc39a13, Snx12, Spcs1,
Spcs2, Spcs3, Spg7, Spon1, Sprtn, Src, Srgn, St14, Stoml2, Sufu, Thbs1, Timm17a, Tll1, Tll2, Tm2d3, Tmem98, Tmprss11a, Tmprss11b, Tmprss11c, Tmprss11d, Tmprss11e, Tmprss11f, Tmprss11g, Tmprss12, Tmprss13,
Tmprss15, Tmprss2, Tmprss3, Tmprss4, Tmprss5, Tmprss6, Tmprss7, Tmprss9, Tnp1, Tnp2, Tysnd1, Usp17le, Vps35, Vsir, Wdr72, Xpnpep3, Yipf5, Yme1l1, Zmpste24

Gene list: GOBP_PROTEIN_PROCESSING
protein processing
Exact source: GO:0016485
